# labial fold

Organism: Mus musculus
Source: Alliance of Genome Resources curated wild-type expression
Aspect: anatomical structure

The labial fold (TS:24-TS:27). Two lateral labial folds are located ventrally at the base of the genital tubercle of female/clitoris, comprised of labial fold mesenchyme, skin and developing vasculature. Develop from labial swellings. The labial folds fuse at the ventral midline (or perineal seam) at around TS:25. Become part of the perineum at TS:28. Part of the female external genitalia and female reproductive system. Scrotal fold is larger than labial fold.

Genes expressed here (1):
- Ar (androgen receptor): (TS24, RNA in situ) PMID:9533962

Identifier: EMAPA:18329
Parent terms: part of female reproductive system; part of female external genitalia
